Organism: Homo sapiens
Source: ChEA3, GTEx co-expression library
Content: the 300 genes whose expression follows the factor's most closely across GTEx samples

Co-expressed genes (300):
ASB12, JPH1, SYPL2, PYGM, CACNG1, MYOZ1, FHL3, FEM1A, ENO3, JSRP1, RAPSN, CACNG6, KCNA7, CAV3, TRIM72, PHKG1, ANKRD23, CASQ1, MYL1, TMEM38A, DUSP13B, TRDN, TMOD4, CKM, ACTA1,
TNNT1, DUSP29, PROB1, TNNI2, PRKAG3, DCAF6, STAC3, MYOT, MYL11, SMTNL2, RPL3L, UTP11, TNNI1, EYA4, ANKRD39, KCNJ11, CACNA1S, ART1, PGM1, CUTC, ADSS1, POPDC3, MAPK12, PRSS56, LBX1,
RAD23A, USP13, ADSL, LINC01372, MIR1-1HG, SH3BGR, NT5C1A, MRLN, MYBPC2, RYR1, ASB8, TPM3, MYPN, RNF123, ATP2A1, PRKCQ, CAPN3, MAFA, HJV, SCN4A, OBSCN, TMEM233, MACROD1, KLHL40, CHRNA10,
KLHL41, TNNT3, BTBD1, TRIM54, TNNC2, RPUSD4, RTN2, RASA4B, LINC02308, UBE2D4, CUL5, OSBPL11, TBX15, ENDOG, BIN1, SLC29A2, MYLK2, LRRC20, KPNA3, AMPD1, CCDC43, PHTF2, ITIH6, PCBD2, NIPSNAP2,
IP6K3, ASB10, ASB16, CAP2, OPTN, UBR3, MTLN, SLC8A3, PGPEP1L, IDI2, PTGES3L, ZYG11B, VHRT, AIMP2, ASB2, TXLNB, FXR1, YIPF7, UBAC1, TMEM201, TAF12-DT, SMTNL1, KPNA4, RNFT1-DT, LMOD3,
MYO18B, ANO5, CHRNB1, MYOD1, KBTBD12, CAND2, C10orf71, C19orf47, LRRC2, TMEM11, E2F6, ALPK3, LINGO4, CDNF, TRIM52-AS1, PRECSIT, CAVIN4, MYO18A, COQ8A, MYBPC1, FKBP3, TTN, ATP2A1-AS1, PITX2, USO1,
CTDNEP1, SIX4, ACTN3, SLN, PRKAR2A, FBP2, PHKA1, USP38, RASA4, KLHL33, CMYA5, PCNT, PFKM, PACSIN3, PERM1, LINC01996, RPP14, AGL, CACNB1, MRPS18A, UBE3A, CACNA2D1, EMC6, SPTB, CLCN1,
UCP3, RGS9BP, SOX9-AS1, GYS1, RPP25L, KLHL34, MSS51, POPDC1-AS1, CUL4A, DNASE1L1, SEMA6C, TMEM143, LINC01563, KPNA1, CA3, DUSP28, ECPAS, NRAP, APOBEC2, SRPK3, DUSP26, CHCHD3, KEAP1, SAMM50, WWP1,
PLCD4, GRSF1, TMEM38B, ART3, MYOM3, PPP1R27, SCHIP1, PDCD2L, LMO1, LRRC38, CCDC28B, KLHL30, CLIC5, PKIA, HYAL4, PHKB, EGLN1, SNORD116-12, MYOZ3, P2RX6, SIX1, MNAT1, CLTCL1, BEST3, GMPR,
OGFOD1, HSF2, TRPT1, PLEKHF1, EPM2A, ANKRD2, MRPL14, PPP3CC, HIF1AN, GNPAT, TCEA3, ZNF106, ATP1B4, FNDC5, RAB12, LRRC47, C15orf61, RBM24, SYNC, P2RY2, C22orf39, NAA30, FITM1, MYL6B, CYB5R1,
COX10, PAX7, GTPBP8, PHYH, GAMT, FASTKD5, BRF2, SGCA, TADA2B, CFAP61, ASB5, ACTN2, SNORA31B, NAA50, FTCDNL1, ABLIM2, ABRA, NEDD4, MRPL23-AS1, BCL2L13, TEAD4, PLPP7, ZNF41, SAR1B, PDHX,
ZC3HC1, HEXIM2, LRRC39, PPP1R3A, SUCLA2, CFL2, CDC37L1, NEU3, VGLL2, EIF2B3, UBE2G1, TBX1, RWDD2B, TRIM63, LINC01854, KLHL38, LINC02541, LINP1, ILRUN, PPP1R2, DMAC2L, PSMD7, XIRP2, ASB11, MYADML2

Transcription factor: PITX3 (paired like homeodomain 3)
